# AR (part 3 of 3)

Organism: Homo sapiens
Source: Harmonizome dataset ChEA Transcription Factor Targets
Set type: transcription factor
Association: target gene-transcription factor associations from low-throughput or high-throughput transcription factor functional studies
Measurement: association by data aggregation

androgen receptor. The androgen receptor gene is more than 90 kb long and codes for a protein that has 3 major functional domains: the N-terminal domain, DNA-binding domain, and androgen-binding domain. The protein functions as a steroid-hormone activated transcription factor. Upon binding the hormone ligand, the receptor dissociates from accessory proteins, translocates into the nucleus, dimerizes, and then stimulates transcription of androgen responsive genes. This gene contains 2 polymorphic trinucleotide repeat segments that encode polyglutamine and polyglycine tracts in the N-terminal transactivation domain of its protein. Expansion of the polyglutamine tract causes spinal bulbar muscular atrophy (Kennedy disease). Mutations in this gene are also associated with complete androgen insensitivity (CAIS). Two alternatively spliced variants encoding distinct isoforms have been described. [provided by RefSeq, Jul 2008] (NCBI Entrez Gene Database, 367)

Genes, continued:
GATA3, JADE1, TKT, SH3BP2, SFMBT2, USP9Y, RAB27B, RPS6KA3, GLRA3, COLEC11, PITPNM3, METTL15, DAGLA, ZNF326, HMGCLL1, FZD4, ACTN3, PEDS1, SIGIRR, MIR613, MTCL1, OR6K2, ADH7, GCC1, QKI,
RFX6, PSCA, PPP1CC, FHIT, MIEN1, U2SURP, C11orf24, FKBP11, DTWD2, LPIN3, CAPZB, ZIM3, TM7SF2, COP1, HFM1, KIF2A, TLL1, CLN8, AREG, SLC7A9, PDE7A, UBXN2A, SLC25A47, HOXC13, TMEM160,
PABPC1, LRP1B, GAREM1, ASB2, PRKD3, TENT4A, SCARNA27, TDRP, PTPRT, PLA2G6, ISG15, CROT, FLJ45079, TXNRD3, ZNF592, PUM3, SMS, LNPEP, AKNA, DIO3, MED27, SSR4P1, PRG2, LAMB4, TTLL7,
BTNL3, SST, SLBP, MAP4K5, TBXAS1, ATXN3, CRISP3, TNFRSF1A, TTLL4, SVIP, CRADD, CALB2, PAIP2, CLDN15, FOXN4, TPST1, SOD1, PON3, GFOD1, THOC5, CCDC18, IQCN, LDB2, YAP1, ARMC7,
GLB1, SSBP4, FGF2, NAA16, USP8, TPRG1, ATPAF1, RHCG, NOP58, FOXN3, MPHOSPH6, ANKRD45, PHLDB2, PLAAT2, ABCC2, ADAM19, MTARC1, MYLIP, MRPS14, OR1J1, SUCLG2, LRRIQ3, NPY2R, ROBO2, MCF2L,
TMEM121B, GPC5, COQ10B, ELMOD2, F9, DPEP3, KCTD4, GPRIN1, RABIF, POLE2, FAM27E5, CDH5, BARD1, LOXL1, GNAL, GNAI1, CLDN12, CNN3, ATRX, LDLRAD3, ANKRD44, SLC7A11, SESTD1, GM2A, ZNF503-AS2,
MSI2, RGS1, BAMBI, REXO2, SLC35H1, SNORA72, HIPK2, S1PR5, TRAM1L1, SLIT2, NOXRED1, ZC3H7B, LRP8, EPS8L1, INPP5B, GORASP2, SP110, RAB1A, SMCO1, TMC2, DDB1, AKR1D1, RPUSD2, INPPL1, KASH5,
RNF38, VWC2, ADAMTS8, CMSS1, ZPLD1, MID1, SH2D7, MEGF8, RBM45, CYP2U1, EGLN1, INTS15, HOXD8, DRD4, MIR1324, DAPK1, KDM4C, NFATC2, RELCH, CHAT, RCOR1, TP53BP2, KCNC2, BPIFA3, KCNS2,
NPNT, OR1J2, PMCH, TRPC3, GPATCH2, BEND7, CALM2, FOXN2, GPR158, THRA, CPNE4, WNT11, ID2, GPRASP2, ELF2, CENPN, MIR580, SDC1, ADGRG7, ARHGAP27, BZW2, PPP1R14C, RHBDD1, FAT2, FRMPD1,
VDAC2, PUM1, DDX59, CDC7, ACSS3, CHERP, C1GALT1, SNORD115-28, SKIL, TMEM44, CA10, MRE11, SLITRK6, VIPR1, TTC27, RET, SULT1E1, PXDC1, MET, UTS2, GTF2I, UBAC2, CD163L1, ST3GAL5, VASH1,
LOC256880, TMEM60, LDB3, C2CD5, SNAP23, FOXQ1, ARHGEF7, TRIM2, IGSF9, TIGD6, CSPG4, FOXP2, CENPK, ZBTB44, LIN28B, EEF1AKMT1, PPFIBP2, MRAS, PPP6R3, CRISPLD1, CACNA1G, DMD, IL17RE, FCHSD2, PTPN3,
STOX2, ELF3, NOL11, PARP11, JPT1, MRTFA, RUNX2, GMEB1, WHRN, CCT6B, TMEM71, MYO1B, TMEM109, INAFM1, LMBR1, PITRM1, FIP1L1, HTR1A, PER1, LIN37, FBN2, UGT2B11, PRTFDC1, FAM47C, NEK2,
EMC7, KDM2A, NEK3, HOXA1, FGD2, ESPN, UTRN, UBE2E3, SPAG16, COG3, C2CD4A, GPR142, CD34, ALDH1B1, DNAL1, NSDHL, NKIRAS1, AKAP17A, TENM1, ANKEF1, CHD2, CALHM4, CYLC2, FAM66A, DHTKD1,
SLC22A1, HMCN1, TTC5, OTULIN, IQCH, GP5, TRIM24, STARD3NL, ADCY8, FLNC, ALDH1A3, SLC25A6, ARID5B, DYNLRB2, TUBGCP3, ETFA, EFCAB6, KIF24, WDFY3-AS2, CAMK1, ZNF768, FEM1C, PRDM10-DT, ACACB, CYP3A7,
PLOD2, TM7SF3, GPR155, UBAP1, ASCC3, MEIS1, LRATD2, PDK2, GABRA1, ADCY2, UBE2E2, ACTBL2, ZNF639, TXNRD1, KDM6A, CHRDL1, SERTAD3, SLC10A6, CNKSR3, DRC9, SLC6A2, KCNG1, PLAAT4, PLD1, PAQR9,
SLC17A6, CDH18, ATOSA, MIR548H2, ADGRF1, PAX5, SMC3, FAM163A, CAMK2D, MYBL1, ANKRD52, PCSK6, TPK1, CSMD3, PARVA, C5orf46, TMED4, SUPT16H, TSC22D3, SLC25A15, RPL36AL, LINC00244, GFM1, AGBL4, DCAF11,
GNAT3, CPLANE1, DYRK1B, FRAS1, NPAP1, RRAGB, CLIC5, SEC24B, LCLAT1, HNRNPLL, TSHZ2, CHD9, RPS6KA6, PALD1, HS3ST1, PTOV1, FUT8, PAX6, ZNF780B, PLCB4, SYNJ1, H4C2, TTC1, POLR3GL, GCLC,
RCN3, AFAP1L1, SORL1, TIPE3, ATAD2, LRBA, TMC7, GNA13, RAB8B, OR8S1, HPCAL1, UTP14C, EXOG, LSM3, SMC6, H3C8, HS6ST2, RGS22, HNMT, CORIN, SSBP1, TBC1D16, ATP8B4, DNM3, SCIN,
TBX1, RASGRF2, SLC2A1, USH2A, ZNF697, SEPTIN6, ABI1, NID2, PACRGL, SOX5, PACRG, KLHL8, SERPINB1, C9orf85, CLTA, DPYD, CYB5R3, ULK3, ASB13, KCNT2, ITGB3BP, CCER1, VIPR2, TBL1Y, DUSP18,
DDAH1, SLC51A, SEPTIN5, ANKRD42, RBM6, SAMD13, RNF111, ZNF271P, MTMR4, TERT, OR7E37P, H4C14, LHX9, IRF2, STYXL2, RTRAF, PIGB, FAIM, TMEM260, PPP1R3B, ARX, DYNLRB1, IL7, FAM13A, CDIN1,
SLC43A1, PDIK1L, PDSS2, RIBC2, UGT3A2, FOXD1, KNDC1, CTNNBIP1, GADD45B, OR51D1, TMX3, SLC19A3, CDH24, VPS39, CAPN10, ZFPM1, RNASE1, MAGEB18, PTH, PRPF3, PCDH10, TEX101, ITGBL1, PHACTR2, ADCY10,
WNT9B, UBE2L6, EHBP1L1, ABTB2, LONP1, CCSER1, UGP2, KCNE4, FHIP2A, TM9SF2, ADGRA1, HTRA4, PYDC2, CTBP1, APOL4, DYNAP, AMIGO1, UBIAD1, DSG2, EHBP1, TMEM121, MMP16, GABRD, PLA2G12B, TGFBRAP1,
DEXI, TMX4, PKIA, PBX1, TNFSF10, ZNF32, NCOA2, PIWIL1, GREB1L, FAN1, EPHX1, RBM20, SNORD94, TMEM26, TIPIN, TEX26, BEND2, DES, TXNL1, SPRY4, ACYP2, HTR3B, NELL1, ARHGEF3, CRKL,
MEF2C, TCERG1, ZIC2, CTNNAL1, IDI2-AS1, PLAG1, IL31RA, EML1, FGFR2, SLC30A8, GLYATL2, CDHR5, DLGAP1, ZNF114, ZNF221, EYA2, PITPNB, LMX1A, PKD2L2, FAM53B, SLC4A10, RPN2, ZC3H10, TCFL5, POLD3,
DCLK2, TCN1, SGCZ, C1orf198, TTYH3, ANKRA2, UBAC1, FRAT1, RAPGEF1, TEX56P, NR1H4, SYT10, MSL1, PLXDC2, DPY19L2P2, DNMT3L, NRTN, MIPEP, CT55, OGN, TEX14, PLAT, SLC25A21, TMEM207, ZBTB2,
ZSCAN31, MIR3667HG, PER3P1, MRPS28, SAP130, MGMT, FBXO34, CC2D2A, CACNG3, B4GALT5, ATF2, NRG1, IFNW1, ZNF234, IGF2R, PACSIN2, CARD19, FAM53C, NME6, MKLN1, ZNF621, DCUN1D5, MYCL, LINC00160, ROR1,
OTUB1, DRC8, UBASH3B, ID2B, PPIAL4F, NFIA, NOP2, DBX2, VCAN, DLEU7, RPA3, GALNT13, ADCY1, MPC2, PALLD, KNL1, CELF4, LARS1, RPL13AP6, CCDC127, KATNAL2, LDLRAP1, ACSM2B, HSPA14, ADGRL2,
AMELX, ARSL, ALDH4A1, NTNG2, DISC1, MGC16142, NIPSNAP3B, RYR3, TRHDE, GH2, CDCA2, HEXA, NME3, LINC00158, GSTA4, RARB, LHFPL4, CDKL2, OPCML, RIT2, SPATA2, UBALD1, NECAB3, ATL3, RASAL3,
METTL6, RNPEP, LCT, WIZ, NTRK2, MXRA7, ATP8A2, ANO1, ATP6V1B1, HLF, ADAMTS18, PGC, HAPLN3, NUDT9, KIRREL3, ST6GALNAC1, DAZAP1, GRHL1, CHRND, HERC4, MIPOL1, UQCRC2, DACH2, FOXL1, ATP5MC2,
KLHL34, RSU1, GRAMD2A, CD55, IRAK1BP1, ADRB2, FGF14, CENPW, TANC1, TPH2, CD46, CMKLR1, ST8SIA5, DDO, NCALD, UBL3, CYP1A2, PRKCZ, PRICKLE1, TMCC2, KMT2A, CEP170, ZNF200, ERC2-IT1, GPNMB,
WDSUB1, SOX9, STAG3L4, OLFM1, FASTK, GRIA1, ZCCHC7, GRM8, PASK, COG6, ZCWPW2, NCOA1, BTBD7, PGM2L1, SMIM3, VWA8, CREB5, LMO7, TMEM69, SRD5A1, DNAH9, ASIC2, DNAJC28, RHOU, CSF1R,
TCTN2, FYB2, WDR64, TP63, LCE3C, POU3F2, PPARA, RTL3, SLC25A4, ADAD1, SLAIN2, HS2ST1, SHE, ZKSCAN8P1, MYL10, PTPRE, RCCD1, RIOK2, BRMS1L, CDH6, ARL4D, GRHL2, SPRR4, TLR4, SERPINA12,
YDJC, PRKAG2, FBXO25, CREBBP, GALNT2, OSR2, PARS2, DNAH5, GOLPH3, FAM120B, ZNF652, MIR2110, NFAT5, HRNR, MIR548H3, TLE3, GLRX2, SNRNP27, KCNN2, NDUFA12, VN1R4, PRMT3, ARHGAP24, G6PC2, SC5D,
MAP1B, EEFSEC, ARGFXP2, LONP2, CCNE2, TFEC, ZBTB20, TRIM53AP, PIH1D2, NOSIP, HSPA12B, TBX15, PIGK, ZNF480, DNAJC5B, NOL4L, DBR1, POU3F4, EBF1, ESF1, GALNT6, ALPK3, CYP7B1, MPHOSPH10, DNAJB4,
PRDX4, MASP1, PEX26, SLC9A2, KIF7, MTCL3, GALC, EEF2K, OSBPL5, LRR1, NDUFAF5, LYSMD2, LOC441242, COL25A1, AGAP3, SV2A, MEF2D, CDCA7L, CCBE1, SOX13, MIR1915HG, PTGS1, IRAG1, KIAA0513, SMPDL3B,
NPPC, SCMH1, SLC30A10, OAS1, ATP5PB, NUFIP2, KCTD12, NEO1, TMEM200A, BTBD3, SATB2, MAX, COL6A1, EYA1, CCNY, SH3BGRL, PPIE, PRKCH, AGO3, PPP2R5C, RNF2, PITX3, TBC1D22A, TOMM20, ADRB1,
SNORA33, BPIFB4, SORCS2, HS3ST4, SPECC1, SSH1, ZNF703, UBE2Q2, XKR4, INCENP, ONECUT1, KCND3, ARID2, TTC29, PDE12, WWC1, SLF2, SPARCL1, CACNA2D3, ARL16, TNRC6B, DSEL, SLC6A1, PPP1R9A, SPR,
AARS1, LINC00113, IL17RA, RTN1, STMN2, NEIL2, TPH1, KCNAB1, TAF12, RYBP, PFKFB3, PKNOX1, ARK2C, SEPTIN3, RIPOR2, EIF3H, RABL3, UQCRQ, PLA2G4C, ADRA1D, NRG3, PTPN21, TRIB1, GPRIN3, NDUFS2,
TNFSF13B, DGCR2, HLX, SIPA1L3, MCUB, FRS2, MEOX1, RXFP2, EXT1, KCNA4, NUP58, NEFL, HOXC9, IL12B, EFCC1, CHMP4C, ZNF641, SERPINA1, MROH6, ZNF835, BMP2K, CDV3, NRADDP, STAB2, CRYBG3,
EIF4E, LRP12, C12orf57, CATSPERE, CNEP1R1, GPRC5D, INO80C, GPHN, GPR4, PALS1, LPO, ADO, ZNF277, ASIC3, COX20, ZFP36L1, FAM216A, BTBD8, MEG3, CCDC197, SORBS2, PPFIBP1, SOX11, CCDC34, ZNF160,
MARK1, TBKBP1, TIAM2, NEFM, NYAP2, OPN5, HSD11B1, RNF138, SLC25A3, ZSCAN12, CYMP, KATNIP, KRT86, MLLT3, CCNA2, DIP2B, FAM131C, MIR563, PJA2, PRRX1, RFX7, PIK3R4, CTNND2, LAMC1, ITPK1,
IGSF9B, UBN1, FRMD4A, RANBP3L, TIAM1, SLC1A1, UST, XKR5, KCNK5, EPB41, MYO9B, ERCC4, AARD, LHFPL2, ANXA2, HOXD13, CAMTA1, IGBP1, MIR1203, GOSR2, SDF2, SPIRE1, CORT, AOPEP, HDAC5,
EPB41L4B, PNN, IGFBP1, BACE2, PLPBP, OSBPL1A, ATF6, ZNF551, CEP89, PRXL2A, TRDMT1, UBE2L3, IFNA5, ZDHHC16, SLC66A1LP, OR4A15, ERGIC1, JAKMIP2, VAC14, MAB21L2, METRNL, OR5B21, HOMER3, RGS12, CBX8,
KCNU1, CCR7, C22orf42, USP32, KIZ, MGRN1, HHIPL2, POU4F3, GRXCR1, FOXP1, IFT57, CSTPP1, ERAP1, TMPRSS2, ANKRD11, ITCH, ENPP4, ANXA4, TMEM11, ADI1, DNTTIP2, KCNG3, GALNT18, GANC, SLC25A13,
SENP1, ARHGEF28, EIF2B5, DNAH17, GGN, GNAI2, CDKN2B, RERG, ZZZ3, PDHX, SMOC1, CNR1, SLC10A7, THADA, ADARB2, TYRP1, SYT14, TMEM59L, RASGEF1B, ATP5MK, BOC, ZNF563, NEU3, SH3RF2, PRKACG,
SLN, GJC1, RPL10A, BCKDHB, TLR3, COL4A1, ZMIZ2, ATP11A, MIR885, NFAM1, MORN1, RPL6, KCNK18, POLE4, TSC22D1, PIK3C2A, KCNC1, KIF20A, KREMEN1, TBX21, THAP9, NAALAD2, CEP131, INSR, SNORA21,
LOC441956, BRD2, LGALS3, SLC38A2, ASXL2, STK33, LHX5, SEC14L5, POLB, MAML2, TRPM1, ARID1A, GSX1, GALNTL6, GABRB3, ABRAXAS2, E2F7, SNX5, LIX1L, PRLR, TRAF3IP2, CEP170B, PXN, KITLG, ITLN1,
HSF2, MEPE, PRR14L, RPN1, RORA, COL5A1, HSPBAP1, TAFA5, LOC729603, FCHO2, ZDHHC11, E2F8, TMSB4XP8, HERC2P2, NKX2-3, LRRC75A, DHRS1, OR4A47, ANKRD1, OTULINL, SPIN1, ENTPD2, SCAI, ARG2, PTS,
NIPAL1, LIG4, SGCD, VCPIP1, CD164, RIPK4, PLCXD3, PPP3CA, MIMS2, RMST, EHF, USP24, CUX1, TCF20, RIMS2, DPP6, FAM194C, SRSF9, FLI1, PDE4B, PARP15, FAM47E, ZBTB10, FBXL16, COBL,
SLC22A10, SPAST, CCDC183, PHACTR1, DNAAF10, TAP1, CA8, CRNN, FBXO27, PDGFRA, TSPAN32, DHX33, PTN, TMEM170B, GPLD1, AP5S1, NR0B1, CCAR2, NUDT10, BARHL2, ASIC4, VEZF1, CNOT6L, HDHD5-AS1, SELENOI,
FAM3C, H2AZ1, SNX14, ALOXE3, RGPD5, MMAB, BCCIP, ITGB4, SREBF2, OR5V1, HULC, DRD5, USP12, DCUN1D4, B4GALT1, C5orf15, GRID1, GDA, B3GALT6, CDON, HCN1, SULT2B1, PIGC, SND1, KIFC1,
PYGB, EEF2KMT, MCM3AP, ACP3, APBA2, BTNL9, MAP2K6, SPATA16, HCAR2, ADCK5, C11orf68, APOC2, PSMB2, ATL2, MYO1C, PCMTD2, RFTN1, DMXL1, KLK9, USP3, ZSCAN22, ADGRG6, CMBL, WFS1, RBM47,
SLC20A2, FAS, INPP1, IFNL3, SPRR2G, CCNL2, DTNB, TMEM17, LONRF3, IP6K2, MOB1B, FAM9C, DNAJC6, CDK8, ERO1B, NOL4, BOLA2, PLEC, RPL13A, CCL20, RGS18, HADH, SMAD5, ZNF618, ZNF93,
ADAMTS2, ATG10, ARL4A, ANKRD33, BBS4, CDK10, CASQ2, MINDY1, TRARG1, RND3, GRM3, CBFA2T3, FBXL7, H2BC18, SLCO1A2, SLCO1C1, COL12A1, FABP7, NKAIN2, HSD3B1, MAFA, FAT1, COL4A5, FAM43A, ARAP2,
COMMD9, UBL7, CDCA8, DBNDD1, CDC25A, SLC25A45, SNORD115-37, EXT2, CD1B, RHOF, NXPH1, SPATS2L, PTPN1, RAB9BP1, TAF8, SEMA6D, AKR1B1, ZNF585A, GLYCTK, PEG3, SLC16A5, AFAP1, NCOR2, HCLS1, SETD5,
RPL21, SDK2, SYN2, DOK6, MOB4, CFAP54, STK32B, RGS13, ZNF565, DACT3, TLL2, SPCS3, LRRN4, NFASC, NFKBIA, PGM1, EWSAT1, NR3C2, FOXE1, UBE3C, SHROOM3, KLHDC8A, ZNF107, ACKR2, MIR2052,
SPRR3, HS6ST3, MED9, ZNF684, NUCLEOLIN, CCK, DDX39A, RALY, LARGE1, IGFBP5, RD3, IGFL1, IFNA2, REXO4, TAS2R42, COLQ, ILKAP, NMBR, DOK2, TEX2, DR1, MYO1D, SLFNL1, CDH11, ANO4,
ACADSB, GMFB, PLS1, TRPC6, TCF3, BCL2L11, GRHPR, MEMO1, RUNX3, MYO7A, SLC18A3, STARD4, PHF12, COX7B2, AR, PPIL4, PHACTR4, CLYBL, AJAP1, PIR, ELN, TNS3, TTC13, PTPRF, SDK1,
R3HDM1, AMFR, ADCY7, LRRC37A, HEATR3, MAGEL2, ADORA2B, SMIM15, MCCC2, FABP2, TM9SF3, ATXN1, CAV3, FMN1, MICAL1, ASPRV1, BPTF, ANXA2P2, VEPH1, LEMD2, LAMC3, CDH23, NTNG1, RBX1, KIFAP3,
CCDC190, RASSF8, KIF9, DPH5, SLC6A6, CIP2A, MIR190A, PDYN, ACOT7, TENT5C, RICTOR, MRPS16, SLC10A1, CARD18, BMS1, TRAF7, IFI27, ZFYVE28, PPM1K, FNDC3B, NSUN3, ZNF341, CEP57L1, ZNF580, AIG1,
TECTA, AHDC1, COL24A1, SNX30, ZFP64, FAM201A, TDRD1, PAQR8, CADPS2, MACROH2A2, MBOAT1, ANKRD33B, CTSG, TLR10, GPR83, PPP1R21, B3GNT6, PMAIP1, PHIP, PAPPA2, FGF9, PLPP4, SV2B, LOC100310782, ARHGAP29,
CEP135, DYNLL1, ERP44, SORBS1, RDX, GHRHR, SMPDL3A, CGNL1, WDR48, ZNF784, SLC22A15, SLC25A26, GLIS1, LINC02915, RMDN2, SPPL2B, IRX1, TSHZ1, LCE1C, RELB, VANGL1, MBD5, MOBP, TACC3, SRP54,
TAF1A, SLC2A9, APMAP, SIGLEC8, F11, FOXF2, PARN, PPP1R2, TRPM7, KRT10-AS1, AP3M2, SLC25A32, LHFPL3, AGBL3, AKAP6, CCZ1, LOC401463, CLRN1-AS1, DOP1A, SLC9C1, RPH3A, TRAP1, SNX4, POU2F1, MTHFD1,
REXO1L2P, CAPRIN1, PRPS1, ETV3, PMS2, HACD1, AUH, AASDH, MBD3, PTPRM, USF2, CCDC51, FGF18, CHST4, FCRLA, HTR5A, BLK, LYZL4, SIK2, BAIAP2, DIAPH2, C4orf33, PLET1, ZNF229, NARF,
TMEM38B, QRICH2, SLC41A1, DAOA, TAF1B, ZNF395, SPRR2F, ORC1, AKR7A2, IWS1, NRP2, LYPLAL1, KRTAP10-5, TASL, FKBP5, TLR5, MIR491, FLII, PTGES, DIAPH3, SYT13, CNTLN, PRODH2, RGS2, MARCKS,
C12orf42, SCN5A, ZFYVE9, CSNK2A1, ANO3, UBLCP1, PACS2, GRM1, OSBPL8, ADRA2C, BRIP1, LOC340357, CHD3, RASGRP3, CDS1, ARSG, BTBD1, FLCN, SBK2, ADD3, CPAMD8, ARAP1, SPATA25, SCARF2, IRF1,
C1QTNF7, LCE1D, KERA, CDS2, ACF, PTPN12, PTCD2, ANKRD18B, VPS37C, XPOT, PAPSS2, LOC100133920, ACACA, KLRG2, KBTBD12, AGAP1, CP, WDPCP, VTI1A, RRH, STC2, TMED8, PRDM16, GPC6, SCAF4,
HTR6, ANGPTL1, MEA1, TRMT9B, TRIM71, LINC00471, FNBP1L, FRMD4B, LGR4, TPP2, HROB, ACER3, RXRA, PIAS3, IL1R2, HMOX1, ZXDA, NDRG3, IGF2, CYP4A11, SLAIN1, MRPS27, GNA11, PRKG2, ENTPD3,
SPTBN2, ITGAE, TAS2R14, ZNF17, DDX49, PTK7, IQGAP3, ANTXR2, UBE4A, PCNX2, ASB12, SLC10A2, ARHGAP8, PDK1, SLIT3, GNB1, ZNF423, PLCXD2, SERPINA10, IMMP2L, PSMD7, UNC79, FADS3, IL15RA, NR5A2,
PALS2, HSPB3, SFR1, TRMU, NKX2-8, CDC27, CCDC93, MAP1A, THPO, SOX17, NOVA1, TOP6BL, SUDS3, TRIM25, RPS6KA4, UGT2A1, RABL6, ULBP3, TMEM200B, BCLAF3, FXYD2, CUL2, NETO1, FNBP4, C1orf115,
HNRNPK, H4C8, HAO1, ANKRD20A11P, NDUFS1, NSUN5P2, CFAP70, OR2T11, PROX1, CERS3, MAP4, BAG4, SCAMP3, RFFL, ASB7, MED13L, GLDN, COL18A1, ACAN, UNC80, SLITRK2, URB2, NMT1, WEE1, NR1I2,
CD40LG, SHISA9, THSD7A, CERS6, GLRA2, EVA1C, ATRNL1, CHIA, NDC1, HPCAL4, MND1, OR8B8, EPM2A, MATN3, GSC2, ISYNA1, CAPN14, USP13, OR4K2, KLK15, LUZP2, MRNIP, CASK, CITED4, NFE2,
PAH, KLKP1, ANO6, TEX15, NFKB2, PML, MIR548F1, DCANP1, STRN, ESS2, ATF7, IQGAP2, PPP2R2C, TLE1, ERI1, DNAJC15, SGIP1, LMNB1, ENO2, TREM1, PYM1, CENPL, ATG2B, PREP, LAS1L,
ANGPTL6, ATP1B1, HAUS8, TCERG1L, SPATA2L, LRRC4C, MYL12A, FURIN, LINC02877, USP54, ZBED5, PKIB, TRPC4AP, MIR1243, CNOT4, EBF2, TFAP4, ITM2C, TCF12, PTPN22, SACK1B, RAN, BAIAP2L1, FZD5, ROS1,
NR3C1, TMCO5A, EPS15L1, CD244, PIM3, TXLNGY, KCTD9, ARRDC4, H2AJ, CES3, CRELD2, ALPI, ITPRIPL1, WASL, NNMT, TMEM216, FAM171A1, LRRFIP2, IFT27, SMAP1, SPARC, CD83, PRKCE, DPP9, DBI,
ANKFY1, CCL1, HPD, MORN2, FER, PIK3R1, COX5B, CPSF7, OR4M1, NPC1, RBM28, HRH2, NTRK3, SLC9A9, CCDC74A, FRRS1, CPEB2, CACNG5, CNTN1, EPHB1, TOP1, PRIMA1, PFKM, SUMF1, CFAP69,
EMB, TTI1, LEF1, CCL27, MRPL44, GARIN1B, CYBA, RAG2, GALR1, OXCT1, BRD3, FILIP1L, CETN3, LIMD1, POTED, RPS6KA2, RGS7BP, SLC9C2, POU2AF3, BABAM2, RGS7, METTL27, COMMD8, NEFH, LSR,
ALOX5, VWF, BCAS1, LBX1, GPRC6A, MACROD2, XAF1, GTF3C1, B3GALNT1, LEMD3, CCNJ, IP6K3, HERC3, MAPK6, RAPGEF4, RB1CC1, BRSK1, EFCAB7, BHLHE22, MIR30B, GRM4, ATF7IP, NPAS4, MIR186, ACTR3,
SPG7, ACSL4, DNAH8, ANKRD19P, HTR1E, EPHA2, FAM151B, TRPV5, PIP5K1C, IRF4, ZC4H2, SFTPB, CSRP2, MBL2, SLC35F2, SLC37A2, PSAT1, CDC34, AGPAT3, LCMT1, PLEKHG3, ACBD6, C12orf76, ALKBH3, DLG5,
OR10K1, CACNA2D4, EXOC6, DPT, BHLHA15, NUP62, DENND2B, ZNF253, EHD4, TMED10P1, RCBTB2, RAD54B, PRR15L, TRIM33, TLK1, TP73, SMPD1, RAP1A, PTGER2, ABCA1, TLN1, CLEC11A, NTF3, TPD52, PF4,
MTMR12, LY86, CUX2, KRTAP21-2, PBXIP1, RPRM, PCMTD1, HIBADH, ALMS1, DIS3L2, CWF19L2, S1PR2, PAEP, FRMPD4, FMNL1, ADGRB3, SCN7A, MTUS2, MIR9-1, RBBP8, RTP1, DLK1, MMP28, SEC11C, HAAO,
RAP1GAP, LINC00310, PPARG, SLC5A7, ANGPT4, CTSC, MTRFR, DSPP, KLKB1, RP1L1, PIK3R3, PIK3C2B, SLC44A1, CMTM8, NPAS3, ERGIC3, EN2, RIDA, MKI67, SALL3, CDK5R1, LSM12, FAM107B, RPSAP52, CLASP2,
GAS2, GRK5, ASF1A, APP, POLR2M, SMARCA2, EXOC1, KSR1, TPRG1L, HIP1, KCNV2, CTNNA2, RNF145, ADAMTS3, ADAM20, BNIP5, MALAT1, CD22, IFIH1, SLC36A1, MMP3, IFT38, ZNF438, PPP1R12A, HOXA10,
TMTC1

Link: http://www.ncbi.nlm.nih.gov/gene/367
